GO term: positive regulation of neuron differentiation
Species: Rattus norvegicus
Database: Gene Ontology annotations
Description: Any process that activates or increases the frequency, rate or extent of neuron differentiation.
Identifier: GO:0045666
Synonyms: up regulation of neuron differentiation; up-regulation of neuron differentiation; upregulation of neuron differentiation
Parent terms: is a positive regulation of cell differentiation; is a regulation of neuron differentiation
Regulates: positively regulates neuron differentiation
Child terms with annotated genes: positive regulation of mechanoreceptor differentiation (1); positive regulation of photoreceptor cell differentiation (2); positive regulation of glutamatergic neuron differentiation (1); positive regulation of amacrine cell differentiation (2); positive regulation of dopaminergic neuron differentiation (1); positive regulation of forebrain neuron differentiation (1)
Aspect: biological process
Evidence codes: IBA biological aspect of ancestor; IDA direct assay; IEA electronic annotation; IMP mutant phenotype; ISO sequence orthology; ISS sequence or structural similarity

Genes annotated directly (40):
- Actr3 (actin related protein 3): involved in, IMP PMID:18256280
- Ascl1 (achaete-scute family bHLH transcription factor 1): involved in, IDA PMID:10648228; IDA PMID:17936272
- Bmp4 (bone morphogenetic protein 4): acts upstream of or within, ISO | involved in, IMP PMID:19287192; IEA
- Ccl5 (C-C motif chemokine ligand 5): involved in, IMP PMID:19559698
- Ccr5 (C-C motif chemokine receptor 5): involved in, IMP PMID:19559698
- Cxcl12 (C-X-C motif chemokine ligand 12): involved in, IMP PMID:17425785
- Dmd (dystrophin): involved in, IMP PMID:15149856; ISO
- Epo (erythropoietin): involved in, IDA PMID:12876482
- Etv5 (ETS variant transcription factor 5): involved in, IMP PMID:12297104
- Gata2 (GATA binding protein 2): involved in, IMP PMID:21430145
- Gdf5 (growth differentiation factor 5): involved in, IDA PMID:15906156
- Gdnf (glial cell derived neurotrophic factor): involved in, IMP PMID:21311297
- Gdpd5 (glycerophosphodiester phosphodiesterase domain containing 5): acts upstream of or within, ISO | involved in, IBA; ISO
- Hspa1a (heat shock protein family A (Hsp70) member 1A): involved in, IMP PMID:23000394
- Hspa1b (heat shock protein family A (Hsp70) member 1B): involved in, IMP PMID:23000394
- Ifng (interferon gamma): involved in, IDA PMID:19355840
- Il6 (interleukin 6): involved in, IMP PMID:7538937
- Itgb1 (integrin subunit beta 1): involved in, IMP PMID:18658130
- Kctd11 (potassium channel tetramerization domain containing 11): acts upstream of or within, ISO | involved in, IBA
- Kdm4a (lysine demethylase 4A): involved in, IMP PMID:24747049
- Kdm4c (lysine demethylase 4C): involved in, IMP PMID:24747049
- Map1b (microtubule-associated protein 1B): involved in, IMP PMID:8450955
- Mapk8ip3 (mitogen-activated protein kinase 8 interacting protein 3): involved in, IMP PMID:17188238
- Mrtfa (myocardin related transcription factor A): involved in, IMP PMID:23541806
- Neurod1 (neuronal differentiation 1): involved in, IDA PMID:10101232; ISO
- Neurog1 (neurogenin 1): involved in, ISS; IEA; ISO
- Neurog3 (neurogenin 3): involved in, IMP PMID:9238023
- Ngf (nerve growth factor): involved in, IDA PMID:18846328
- Ngfr (nerve growth factor receptor): involved in, IDA PMID:23940017
- Prpf19 (pre-mRNA processing factor 19): acts upstream of or within, IDA PMID:16352598
- Pten (phosphatase and tensin homolog): involved in, IMP PMID:10662831
- Rara (retinoic acid receptor, alpha): involved in, IDA PMID:19100254
- Rgs6 (regulator of G-protein signaling 6): involved in, IDA PMID:12140291
- Sh3gl3 (SH3 domain containing GRB2 like 3, endophilin A3): involved in, IMP PMID:15066995
- Shh (sonic hedgehog signaling molecule): involved in, IMP PMID:8124714
- Shoc2 (SHOC2 leucine-rich repeat scaffold protein): involved in, IMP PMID:25514808
- Sox11 (SRY-box transcription factor 11): involved in, ISS; IEA; ISO
- Timp2 (TIMP metallopeptidase inhibitor 2): involved in, IDA PMID:15901773
- Trpc5 (transient receptor potential cation channel, subfamily C, member 5): involved in, IMP PMID:20479868
- Trpc6 (transient receptor potential cation channel, subfamily C, member 6): involved in, IMP PMID:20479868

Genes annotated directly: involved in, ISS; ISO (11):
Arhgef2, Fgfr1, Impact, Mef2c, Neurod2, Pcp4, Rest, Tcf12, Tcf3, Tcf4, Zeb1

Genes annotated directly: involved in, IEA; ISO (9):
Adra2b, Atoh1, Ect2, Heyl, Mmd, Mmd2, Ncoa1, S100b, Sin3a

Genes annotated directly: involved in, ISO (8):
- Trim32 (tripartite motif-containing 32)
- Vwc2 (von Willebrand factor C domain containing 2)
- Nkx2-5 (NK2 homeobox 5)
- App (amyloid beta precursor protein)
- Zc4h2 (zinc finger C4H2-type containing)
- Cpne1 (copine 1)
- Adra2c (adrenoceptor alpha 2C)
- Mir137 (microRNA 137)

Genes annotated directly: acts upstream of or within, ISO (36):
Gdf6, Gli2, Cdon, Neurog2, Hoxd3, Sox2, Eif4g1, Bmp2, Vwc2l, Nin, Bmp7, Rnf112, Spag9, Sall1, Nkx6-1, Duoxa1, Hmg20b, Foxa1, Nbl1, Dab1, Socs2, Lin28a, Foxg1, Phox2b, Rhoa,
Tle6, Bdnf, Nap1l2, Cyb5d2, Bmp6, Nkx2-2, Gdf7, Bnip2, Irx3, Foxa2, Bcl6

Genes annotated directly: acts upstream of or within, ISO | involved in, IEA (5):
Bend6, Fezf1, Fezf2, Tgif1, Tgif2

Genes annotated directly: involved in, IEA (4):
Brinp1, Brinp2, Tgif2lx2, Brinp3

Complexes and other annotated entities (1):
- Amyloid-beta protein 40/42 oligomeric complex: involved in, ISS

Further genes annotated to more specific terms (6):
- Dlx2 (distal-less homeobox 2)
- Prox1 (prospero homeobox 1)
- Dlx1 (distal-less homeobox 1)
- Dkk1 (dickkopf WNT signaling pathway inhibitor 1)
- Pax6 (paired box 6)
- Crx (cone-rod homeobox)
